PBK
Homo sapiens, Harmonizome dataset Pathway Commons Protein-Protein Interactions

PDZ binding kinase. This gene encodes a serine/threonine protein kinase related to the dual specific mitogen-activated protein kinase kinase (MAPKK) family. Evidence suggests that mitotic phosphorylation is required for its catalytic activity. The encoded protein may be involved in the activation of lymphoid cells and support testicular functions, with a suggested role in the process of spermatogenesis. Overexpression of this gene has been implicated in tumorigenesis. Alternative splicing results in multiple transcript variants. [provided by RefSeq, Jul 2013] (NCBI Entrez Gene Database, 55872)

Link: http://www.ncbi.nlm.nih.gov/gene/55872
Set type: interacting protein
Association: protein-protein associations from low-throughput or high-throughput protein-protein interaction data
Measurement: association by data aggregation

Genes (43):
APC, ARAF, CCNB1, CDK1, CEP126, CSNK2A2, CTNNB1, CTTNBP2NL, DLG1, E2F1, E2F4, FGFR1OP2, FKBP15, FMNL1, GPRASP1, GPS2, GPSM2, H2AX, H3C2, KIAA1671, LNX1, LRRC47, MBP, MOB4, NACC1,
PARVG, PRC1, PRDX1, RAF1, SIKE1, SLMAP, SMAD4, STK24, STRIP1, STRN, STRN3, STRN4, TERT, TP53, TRIM37, UBC, USP5, VOPP1
